Set: BL970 (TRPM2)
Species: Homo sapiens
Database: Harmonizome dataset NURSA Protein Complexes
Set type: protein complex
Association: protein-protein complex associations by identification of protein in complex recovered using IP-MS
Measurement: protein complex by immuno-precipitation followed by mass spectrometry

Genes (89):
- ACTG1 (actin gamma 1)
- ACTG2 (actin gamma 2, smooth muscle)
- ALDH2 (aldehyde dehydrogenase 2 family member)
- ATE1 (arginyltransferase 1)
- ATF7IP (activating transcription factor 7 interacting protein)
- AXIN1 (axin 1)
- BIRC6 (baculoviral IAP repeat containing 6)
- CLTC (clathrin heavy chain)
- CNNM3 (cyclin and CBS domain divalent metal cation transport mediator 3)
- DARS1 (aspartyl-tRNA synthetase 1)
- DENND4B (DENN domain containing 4B)
- DLC1 (DLC1 Rho GTPase activating protein)
- DNAJC5B (DnaJ heat shock protein family (Hsp40) member C5 beta)
- EEA1 (early endosome antigen 1)
- EEF1A1 (eukaryotic translation elongation factor 1 alpha 1)
- EEF1G (eukaryotic translation elongation factor 1 gamma)
- EFCAB7 (EF-hand calcium binding domain 7)
- ELOB (elongin B)
- EPRS1 (glutamyl-prolyl-tRNA synthetase 1)
- EXOSC10 (exosome component 10)
- EXOSC2 (exosome component 2)
- FLACC1 (flagellum associated containing coiled-coil domains 1)
- GTPBP2 (GTP binding protein 2)
- HNRNPU (heterogeneous nuclear ribonucleoprotein U)
- HSP90AA1 (heat shock protein 90 alpha family class A member 1)
- HSP90AB1 (heat shock protein 90 alpha family class B member 1)
- HSPA1B (heat shock protein family A (Hsp70) member 1B)
- HSPA1L (heat shock protein family A (Hsp70) member 1 like)
- HSPA2 (heat shock protein family A (Hsp70) member 2)
- HSPA4 (heat shock protein family A (Hsp70) member 4)
- HSPA5 (heat shock protein family A (Hsp70) member 5)
- HSPA6 (heat shock protein family A (Hsp70) member 6)
- HSPA8 (heat shock protein family A (Hsp70) member 8)
- HSPB1 (heat shock protein family B (small) member 1)
- IARS1 (isoleucyl-tRNA synthetase 1)
- IQCE (IQ motif containing E)
- IQGAP1 (IQ motif containing GTPase activating protein 1)
- JUP (junction plakoglobin)
- KARS1 (lysyl-tRNA synthetase 1)
- LONP1 (lon peptidase 1, mitochondrial)
- LRR1 (leucine rich repeat protein 1)
- MARS1 (methionyl-tRNA synthetase 1)
- NUCLEOLIN (nucleolin multifunctional protein)
- OSBPL1A (oxysterol binding protein like 1A)
- PARN (poly(A)-specific ribonuclease)
- PCBP2 (poly(rC) binding protein 2)
- PDE4DIP (phosphodiesterase 4D interacting protein)
- PFDN2 (prefoldin subunit 2)
- PIH1D1 (PIH1 domain containing 1)
- PLOD3 (procollagen-lysine,2-oxoglutarate 5-dioxygenase 3)
- PWP2 (PWP2 small subunit processome component)
- RAB33B (RAB33B, member RAS oncogene family)
- RARS1 (arginyl-tRNA synthetase 1)
- RESF1 (retroelement silencing factor 1)
- RPAP3 (RNA polymerase II associated protein 3)
- RPL11 (ribosomal protein L11)
- RPL21 (ribosomal protein L21)
- RPL27 (ribosomal protein L27)
- RPS14 (ribosomal protein S14)
- RPS15A (ribosomal protein S15a)
- RRBP1 (ribosome binding protein 1)
- RUVBL1 (RuvB like AAA ATPase 1)
- RUVBL2 (RuvB like AAA ATPase 2)
- SEC16A (SEC16 homolog A, endoplasmic reticulum export factor)
- SH3PXD2B (SH3 and PX domains 2B)
- SPACA7 (sperm acrosome associated 7)
- SPAG9 (sperm associated antigen 9)
- SYNE1 (spectrin repeat containing nuclear envelope protein 1)
- TBL3 (transducin beta like 3)
- TCOF1 (treacle ribosome biogenesis factor 1)
- TIA1 (TIA1 cytotoxic granule associated RNA binding protein)
- TJP1 (tight junction protein 1)
- TTN (titin)
- TUBA1C (tubulin alpha 1c)
- TUBA3E (tubulin alpha 3e)
- TUBA4A (tubulin alpha 4a)
- TUBB (tubulin beta class I)
- TUBB2A (tubulin beta 2A class IIa)
- TUBB4B (tubulin beta 4B class IVb)
- TUBB6 (tubulin beta 6 class V)
- UBA52 (ubiquitin A-52 residue ribosomal protein fusion product 1)
- UBQLN4 (ubiquilin 4)
- URI1 (URI1 prefoldin like chaperone)
- UXT (ubiquitously expressed prefoldin like chaperone)
- VCP (valosin containing protein)
- VIM (vimentin)
- WDR36 (WD repeat domain 36)
- XYLT1 (xylosyltransferase 1)
- ZNF3 (zinc finger protein 3)
